# regulation of timing of cell differentiation

Organism: Homo sapiens
Source: miEAA, miRPathDB GO Biological process mature

microRNAs (3):
- hsa-miR-140-5p
- hsa-miR-6815-3p
- hsa-miR-9-3p
